establishment of protein localization to mitochondrion (GO:0072655)
Saccharomyces cerevisiae, YeastEnrichr library GO Biological Process 2018

Set type: genes annotated to a Gene Ontology biological process

Genes (41):
YME1 HOT13 TOM5 TOM71 SSA1 TIM21 ECM10 TOM70 PAM16 MIC60 TIM44 MSP1 TOM20 MIA40 TOM22 HSP60 PAM18 MGE1 TIM50 YLH47 HSP10 YTA12 TOM40 TOM6 TIM17
ZIM17 AFG3 MDJ2 HSP82 MDM38 STI1 XDJ1 OM14 TIM23 MGR2 ERV1 MCX1 SSC1 YDJ1 PAM17 TOM7
